Gene set: PMC2788255__F6
Species: Homo sapiens
Database: Harmonizome dataset PFOCR Pathway Figure Associations 2023
Description: Wnt signalling pathway downregulated in osteosarcoma (Pathway Figure Optical Character Recognition, )
Study: PMC2788255
Link: https://pfocr.wikipathways.org/figures/PMC2788255__F6.html
Set type: pathway

Genes (28):
- FZD3 (frizzled class receptor 3)
- WNT16 (Wnt family member 16)
- WNT2B (Wnt family member 2B)
- LEF1 (lymphoid enhancer binding factor 1)
- FZD1 (frizzled class receptor 1)
- CTNNB1 (catenin beta 1)
- APC (APC regulator of Wnt signaling pathway)
- WNT4 (Wnt family member 4)
- CTBP1 (C-terminal binding protein 1)
- FBXW2 (F-box and WD repeat domain containing 2)
- PLAU (plasminogen activator, urokinase)
- WNT2 (Wnt family member 2)
- DVL1 (dishevelled segment polarity protein 1)
- FZD4 (frizzled class receptor 4)
- PRKCI (protein kinase C iota)
- WNT7A (Wnt family member 7A)
- FRAT1 (FRAT regulator of Wnt signaling pathway 1)
- JUN (Jun proto-oncogene, AP-1 transcription factor subunit)
- FZD9 (frizzled class receptor 9)
- PRKCZ (protein kinase C zeta)
- WNT3 (Wnt family member 3)
- NANOG (Nanog homeobox)
- DVL3 (dishevelled segment polarity protein 3)
- FZD2 (frizzled class receptor 2)
- NLK (nemo like kinase)
- FZD7 (frizzled class receptor 7)
- WNT3A (Wnt family member 3A)
- MYC (MYC proto-oncogene, bHLH transcription factor)
